Disease: LAURIN-SANDROW SYNDROME
Species: Homo sapiens
Database: DisGeNET, all sources
UMLS: C1851100
Class: Disease or Syndrome

Score 0.3 or more (2):
LMBR1, PITX1

Score below 0.1, mostly text-mined (34):
HAP1, AGTR1, AGXT, AMH, CAV1, CDKN2A, COL9A2, LPAR1, ELN, IGF1, IL1B, IL6, MAP6, MMP9, MYD88, NFYA, NFYC, NOS3, S100A1, S100B, STAT3, TGFB1, THBS2, TNF, EOS,
ADIPOQ, ANGPTL2, MIPOL1, MIR155, MIR221, MIR29A, PLF, LMBR1, H3P10
